# fatty acid elongation, saturated fatty acid

Organism: Candida tropicalis MYA-3404
Source: Gene Ontology annotations
Aspect: biological process
Evidence codes: IEA electronic annotation

Elongation of a saturated fatty acid chain.

Genes annotated directly (1):
- FAS1 (tetrafunctional fatty acid synthase subunit): acts upstream of or within, IEA

Identifier: GO:0019367
Parent terms: is a fatty acid elongation
